# short foot

Organism: Homo sapiens
Source: Harmonizome dataset HPO Gene-Disease Associations
Set type: phenotype
Association: gene-phenotype associations by mapping disease genes to disease phenotypes
Measurement: association by data aggregation

A measured foot length that is more than 2 SD below the mean for a newborn of 27 - 41 weeks gestation, or foot that is less than the 3rd centile for individuals from birth to 16 years of age (objective). Alternatively, a foot that appears disproportionately short (subjective). (Human Phenotype Ontology, HP_0001773)

Genes (63):
- WDR81 (WD repeat domain 81)
- WNT7A (Wnt family member 7A)
- IFT80 (intraflagellar transport 80)
- MASP1 (MBL associated serine protease 1)
- BBS7 (Bardet-Biedl syndrome 7)
- TRIM32 (tripartite motif containing 32)
- ASXL1 (ASXL transcriptional regulator 1)
- CEP290 (centrosomal protein 290)
- BBS10 (Bardet-Biedl syndrome 10)
- NGLY1 (N-glycanase 1)
- BBS4 (Bardet-Biedl syndrome 4)
- TRPS1 (transcriptional repressor GATA binding 1)
- INPPL1 (inositol polyphosphate phosphatase like 1)
- SMC3 (structural maintenance of chromosomes 3)
- SNRPN (small nuclear ribonucleoprotein polypeptide N)
- KDM5C (lysine demethylase 5C)
- FGD1 (FYVE, RhoGEF and PH domain containing 1)
- COL11A1 (collagen type XI alpha 1 chain)
- LIG4 (DNA ligase 4)
- NSUN2 (NOP2/Sun RNA methyltransferase 2)
- ZDHHC15 (zDHHC palmitoyltransferase 15)
- NDN (necdin, MAGE family member)
- CDKL5 (cyclin dependent kinase like 5)
- SPART (spartin)
- BBS5 (Bardet-Biedl syndrome 5)
- CCBE1 (collagen and calcium binding EGF domains 1)
- WDR19 (WD repeat domain 19)
- LZTFL1 (leucine zipper transcription factor like 1)
- TBCE (tubulin folding cofactor E)
- RECQL4 (RecQ like helicase 4)
- MECP2 (methyl-CpG binding protein 2)
- SETBP1 (SET binding protein 1)
- NOG (noggin)
- ARL6 (ARF like GTPase 6)
- BBS1 (Bardet-Biedl syndrome 1)
- BPNT2 (3'(2'), 5'-bisphosphate nucleotidase 2)
- MBD5 (methyl-CpG binding domain protein 5)
- ADAMTSL2 (ADAMTS like 2)
- IFT27 (intraflagellar transport 27)
- UBE2A (ubiquitin conjugating enzyme E2 A)
- GDF5 (growth differentiation factor 5)
- BBS12 (Bardet-Biedl syndrome 12)
- COL2A1 (collagen type II alpha 1 chain)
- BBS2 (Bardet-Biedl syndrome 2)
- BBS9 (Bardet-Biedl syndrome 9)
- FBXL4 (F-box and leucine rich repeat protein 4)
- COL3A1 (collagen type III alpha 1 chain)
- HDAC8 (histone deacetylase 8)
- WDPCP (WD repeat containing planar cell polarity effector)
- KCNJ2 (potassium inwardly rectifying channel subfamily J member 2)
- FMR1 (fragile X messenger ribonucleoprotein 1)
- B3GLCT (beta 3-glucosyltransferase)
- FGFR1 (fibroblast growth factor receptor 1)
- SULF1 (sulfatase 1)
- MKKS (MKKS centrosomal shuttling protein)
- FBN1 (fibrillin 1)
- MKS1 (MKS transition zone complex subunit 1)
- MIPOL1 (mirror-image polydactyly 1)
- GPC3 (glypican 3)
- SLCO5A1 (solute carrier organic anion transporter family member 5A1)
- HDAC4 (histone deacetylase 4)
- CUL4B (cullin 4B)
- TTC8 (tetratricopeptide repeat domain 8)

Link: http://compbio.charite.de/hpoweb/showterm?id=HP:0001773
